# T lineages variant WBPhenotype:0000828

Organism: Caenorhabditis elegans
Source: WormEnrichr library Phenotypes WormBase 2018
Set type: genes associated with a phenotype

Genes (13):
apr-1 egl-27 lin-17 lin-44 oac-48 pop-1 rnt-1 swsn-1 swsn-4 tcl-2 tlp-1 Y48G8AL.15 Y65B4BL.6
